Cell type: Anterior placode cell, Skin
Species: Homo sapiens
Database: CellMarker 2.0
Papers: Hair-bearing human skin generated entirely from pluripotent stem cells. Nature 2020 (PMID 32494013)
Tissue: Skin
Condition: normal

Marker genes (1):
- OTX1 (orthodenticle homeobox 1): experiment (PMID 32494013)
